Organism: Homo sapiens
Source: Gene Ontology annotations
Aspect: biological process
Further genes annotated only to more specific terms: 489
Evidence codes: IDA direct assay; IEA electronic annotation; IMP mutant phenotype; ISS sequence or structural similarity; NAS non-traceable author statement; TAS traceable author statement

Genes annotated directly (13):
- ADCY8 (adenylate cyclase 8): involved in, ISS
- CORO2B (coronin 2B): acts upstream of or within, IDA PMID:29162887
- CRHBP (corticotropin releasing hormone binding protein): involved in, IMP PMID:21039637
- CUL4A (cullin 4A): involved in, NAS PMID:31586112
- CUL4B (cullin 4B): involved in, NAS PMID:31586112
- DCAF11 (DDB1 and CUL4 associated factor 11): involved in, NAS PMID:31586112
- DDB1 (damage specific DNA binding protein 1): involved in, NAS PMID:31586112
- DYRK3 (dual specificity tyrosine phosphorylation regulated kinase 3): involved in, IMP PMID:23415227
- EIF4G1 (eukaryotic translation initiation factor 4 gamma 1): involved in, TAS (regulates mitochondrion organization) PMID:25765080
- HAPSTR1 (HUWE1 associated protein modifying stress responses): involved in, IDA PMID:35776542
- OPRM1 (opioid receptor mu 1): involved in, IMP PMID:21039637
- RBX1 (ring-box 1): involved in, NAS PMID:31586112
- SLC38A2 (solute carrier family 38 member 2): involved in, IMP PMID:22215663

Genes annotated directly: involved in, IEA (10):
- HYOU1 (hypoxia up-regulated 1)
- PRKDC (protein kinase, DNA-activated, catalytic subunit)
- ATR (ATR checkpoint kinase)
- ATM (ATM serine/threonine kinase)
- UBQLN4 (ubiquilin 4)
- MIF (macrophage migration inhibitory factor)
- MTOR (mechanistic target of rapamycin kinase)
- PIAS4 (protein inhibitor of activated STAT 4)
- TRRAP (transformation/transcription domain associated protein)
- RTEL1 (regulator of telomere elongation helicase 1)

Complexes and other annotated entities (2):
- CRL4-DCAF11 E3 ubiquitin ligase complex, CUL4A variant: involved in, NAS PMID:31586112
- CRL4-DCAF11 E3 ubiquitin ligase complex, CUL4B variant: involved in, NAS PMID:31586112

GO term: regulation of cellular response to stress
Any process that modulates the frequency, rate or extent of a cellular response to stress. Cellular response to stress is a change in state or activity of a cell (in terms of movement, secretion, enzyme production, gene expression, etc.) as a result of a stimulus indicating the organism is under stress. The stress is usually, but not necessarily, exogenous (e.g. temperature, humidity, ionizing radiation).
Identifier: GO:0080135
Parent terms: is a regulation of cellular process; is a regulation of response to stress
Regulates: regulates cellular response to stress
Child terms with annotated genes: regulation of DNA repair (233); regulation of DNA damage response, signal transduction by p53 class mediator (36); regulation of stress-activated protein kinase signaling cascade (34); regulation of neuron projection regeneration (22); regulation of cellular response to osmotic stress (9); negative regulation of GDF15-GFRAL signaling pathway (1); regulation of cellular response to heat (16); regulation of cellular response to hypoxia (23); regulation of cellular response to oxidative stress (19); regulation of intrinsic apoptotic signaling pathway in response to DNA damage (32); regulation of error-prone translesion synthesis (1); regulation of telomere maintenance in response to DNA damage (14); regulation of nitrosative stress-induced intrinsic apoptotic signaling pathway (2); regulation of response to endoplasmic reticulum stress (93); regulation of DNA damage checkpoint (24); regulation of SREBP signaling pathway (8)
